InterPro Predicted Protein Domain Annotations
Organism: Homo sapiens
Source: Harmonizome
Protein domains predicted for gene products based on sequence similarity to known domain signatures

Alanine dehydrogenase/pyridine nucleotide transhydrogenase, N-terminal: AASS, NNT
Tetrapyrrole biosynthesis, uroporphyrinogen III synthase: UROS
Receptor-type tyrosine-protein phosphatase C: PTPRC
Coagulation factor XIIa/hepatocyte growth factor activator: F12, HGFAC
Tissue factor pathway inhibitor 1: TFPI
Potassium/sodium hyperpolarization-activated cyclic nucleotide-gated channel 1: HCN1
ATP:guanido phosphotransferase, catalytic domain: CKB, CKM, CKMT1B, CKMT2
ChaC-like protein: CHAC1, CHAC2
Phenylalanine/histidine ammonia-lyases, active site: HAL
Actin-binding LIM protein 3: ABLIM3
Transcriptional enhancer factor TEF-5 (TEAD3): TEAD3
Protein of unknown function DUF4552: REDIC1
S-adenosylmethionine synthetase, C-terminal: MAT1A, MAT2A
Valyl/Leucyl/Isoleucyl-tRNA synthetase, editing domain: IARS1, IARS2, LARS1, LARS2, VARS1, VARS2
Peroxisome membrane protein, Pex16: PEX16
Insulin-like growth factor II: IGF2
Pre-mRNA-splicing factor 38: PRPF38A, PRPF38B
Chloride channel ClC-K: CLCNKA, CLCNKB
Pro-apoptotic Bcl-2 protein, BAD: BAD
Leucine-rich repeat-containing protein 16C: CARMIL2
U3 small nucleolar RNA-associated protein 15, C-terminal: UTP15
Transmembrane protein 89: TMEM89
Signal peptidase complex subunit 2: SPCS2
Secreted frizzled-related protein 3: FRZB
RNA polymerase subunit RPABC4/transcription elongation factor Spt4: POLR2K, SUPT4H1
Low density lipoprotein receptor-related protein, 5/6: LRP5, LRP6
UbiA prenyltransferase family: COQ2, COX10, UBIAD1
Protein translocase complex, SecE/Sec61-gamma subunit: SEC61G
Interleukin-4/interleukin-13: IL13, IL4
Microtubule-associated serine/threonine-protein kinase, pre-PK domain: MAST1, MAST2, MAST3, MAST4
